Organism: Rattus norvegicus
Source: Rat Genome Database disease ontology annotations
Evidence codes: ISO sequence orthology

Genes annotated directly (1):
- Cftr (CF transmembrane conductance regulator): ISO from ClinVar PMID:10639207

Disease: pulmonary embolism and infarction
NECROSIS of lung tissue that is cause by the lack of OXYGEN or blood supply. The most common cause of pulmonary infarction is a blood clot in the lung.
Identifier: DOID:8516
Synonyms: Pulmonary Infarction
Parent terms: is a acute pulmonary heart disease; is a pulmonary embolism
